hsa-miR-4796-3p
Homo sapiens, DIANA-TarBase v9

Targets supported by HITS-CLIP (20):
ADNP FNBP1L DNM1L USP47 PGAP1 SOX4 CCT2 TSC22D2 AGO2 MARK1 MARCHF6 ZNF236 GABARAPL2 COL12A1 HSPA8 DDX17 THBS1 ATXN7L3B ZNF281 ACVR1
